Organism: Homo sapiens
Source: Alliance of Genome Resources disease annotations
Evidence codes: IAGP association of genotype and phenotype

Associated genes (1):
- TOPORS (TOP1 binding arginine/serine rich protein, E3 ubiquitin ligase): implicated, IAGP

Disease: retinitis pigmentosa 31
A retinitis pigmentosa that has material basis in mutation in the TOPORS gene on chromosome 9p21.
Identifier: DOID:0110391
Synonyms: RP31; TOPORS-related condition; TOPORS-RELATED DISORDERS; TOPORS-related retinopathy
Parent terms: is a retinitis pigmentosa
